GO term: protein folding chaperone complex
Species: Dictyostelium discoideum
Database: Gene Ontology annotations
Description: A protein complex required for the non-covalent folding or unfolding, maturation, stabilization or assembly or disassembly of macromolecular structures. Usually active during or immediately after completion of translation. Many chaperone complexes contain heat shock proteins.
Identifier: GO:0101031
Parent terms: is a intracellular protein-containing complex
Child terms with annotated genes: chaperonin-containing T-complex (16)
Aspect: cellular component
Evidence codes: IBA biological aspect of ancestor

Genes annotated directly (2):
- DDB_G0280235 (DUF1682 family protein): part of, IBA
- psmG1 (proteasome assembly chaperone 1): part of, IBA

Further genes annotated to more specific terms (16):
- cct2 (chaperonin containing TCP1 beta subunit)
- cct3 (chaperonin containing TCP1 gamma subunit)
- cct4 (chaperonin containing TCP1 delta subunit)
- cct5 (chaperonin containing TCP1 epsilon subunit)
- cct6 (chaperonin containing TCP1 zeta subunit)
- cct7 (chaperonin containing TCP1 eta subunit)
- cct8 (chaperonin containing TCP1 theta subunit)
- DDB_G0268902 (hypothetical protein)
- DDB_G0269736 (hypothetical protein)
- DDB_G0271296 (hypothetical protein)
- DDB_G0275109 (hypothetical protein)
- DDB_G0275595 (hypothetical protein)
- DDB_G0280227 (hypothetical protein)
- DDB_G0281527 (hypothetical protein)
- DDB_G0284247 (hypothetical protein)
- tcp1 (chaperonin containing TCP1 alpha subunit)
